Combined oxidative phosphorylation defect type 21 ORPHA:420733
Homo sapiens, Enrichr library Orphanet Augmented 2021

Set type: genes associated with a disease
Resource: http://www.orphadata.org/

Genes (101):
- GOT2 (glutamic-oxaloacetic transaminase 2)
- MRPS27 (mitochondrial ribosomal protein S27)
- TIMM44 (translocase of inner mitochondrial membrane 44)
- GART (phosphoribosylglycinamide formyltransferase, phosphoribosylglycinamide synthetase, phosphoribosylaminoimidazole synthetase)
- MTHFD1 (methylenetetrahydrofolate dehydrogenase, cyclohydrolase and formyltetrahydrofolate synthetase 1)
- PA2G4 (proliferation-associated 2G4)
- ELAC2 (elaC ribonuclease Z 2)
- FLAD1 (flavin adenine dinucleotide synthetase 1)
- NELFCD (negative elongation factor complex member C/D)
- TUT1 (terminal uridylyl transferase 1, U6 snRNA-specific)
- ERAL1 (Era like 12S mitochondrial rRNA chaperone 1)
- C19orf48P (chromosome 19 open reading frame 48, pseudogene)
- FARSA (phenylalanyl-tRNA synthetase subunit alpha)
- RRP1 (ribosomal RNA processing 1)
- GTPBP3 (GTP binding protein 3, mitochondrial)
- MRPL37 (mitochondrial ribosomal protein L37)
- RPUSD3 (RNA pseudouridine synthase D3)
- METTL17 (methyltransferase like 17)
- KIF22 (kinesin family member 22)
- ALKBH2 (alkB homolog 2, alpha-ketoglutarate dependent dioxygenase)
- MECR (mitochondrial trans-2-enoyl-CoA reductase)
- RFC2 (replication factor C subunit 2)
- NAT10 (N-acetyltransferase 10)
- PMPCA (peptidase, mitochondrial processing subunit alpha)
- GTF3C5 (general transcription factor IIIC subunit 5)
- PCCB (propionyl-CoA carboxylase subunit beta)
- MCM7 (minichromosome maintenance complex component 7)
- TUFM (Tu translation elongation factor, mitochondrial)
- DNAJA3 (DnaJ heat shock protein family (Hsp40) member A3)
- PGAM5 (PGAM family member 5, mitochondrial serine/threonine protein phosphatase)
- EDC3 (enhancer of mRNA decapping 3)
- DAP3 (death associated protein 3)
- PARP1 (poly(ADP-ribose) polymerase 1)
- PPM1G (protein phosphatase, Mg2+/Mn2+ dependent 1G)
- AIFM1 (apoptosis inducing factor mitochondria associated 1)
- EARS2 (glutamyl-tRNA synthetase 2, mitochondrial)
- THOP1 (thimet oligopeptidase 1)
- POLA2 (DNA polymerase alpha 2, accessory subunit)
- MARS1 (methionyl-tRNA synthetase 1)
- PFAS (phosphoribosylformylglycinamidine synthase)
- LAS1L (LAS1 like ribosome biogenesis factor)
- DARS2 (aspartyl-tRNA synthetase 2, mitochondrial)
- NDUFS2 (NADH:ubiquinone oxidoreductase core subunit S2)
- NOP2 (NOP2 nucleolar protein)
- AARS2 (alanyl-tRNA synthetase 2, mitochondrial)
- MKS1 (MKS transition zone complex subunit 1)
- PDCD2L (programmed cell death 2 like)
- TUBG1 (tubulin gamma 1)
- TRAIP (TRAF interacting protein)
- ANAPC7 (anaphase promoting complex subunit 7)
- RPAP1 (RNA polymerase II associated protein 1)
- STIP1 (stress induced phosphoprotein 1)
- ATIC (5-aminoimidazole-4-carboxamide ribonucleotide formyltransferase/IMP cyclohydrolase)
- FASTKD4 (FASTK mitochondrial RNA regulator 4)
- XPO5 (exportin 5)
- TCOF1 (treacle ribosome biogenesis factor 1)
- PRMT5 (protein arginine methyltransferase 5)
- BCS1L (BCS1 ubiquinol-cytochrome c reductase complex chaperone)
- MRPS18B (mitochondrial ribosomal protein S18B)
- BCAT2 (branched chain amino acid transaminase 2)
- MRPL2 (mitochondrial ribosomal protein L2)
- NOC2L (NOC2 like nucleolar associated transcriptional repressor)
- DHX30 (DExH-box helicase 30)
- NUP188 (nucleoporin 188)
- EFTUD2 (elongation factor Tu GTP binding domain containing 2)
- RUVBL2 (RuvB like AAA ATPase 2)
- AAAS (aladin WD repeat nucleoporin)
- TIMELESS (timeless circadian regulator)
- TTI1 (TELO2 interacting protein 1)
- SF3B3 (splicing factor 3b subunit 3)
- BUD23 (BUD23 rRNA methyltransferase and ribosome maturation factor)
- NDUFV1 (NADH:ubiquinone oxidoreductase core subunit V1)
- NABP2 (nucleic acid binding protein 2)
- METTL13 (methyltransferase 13, eEF1A N-terminus and K55)
- TARS2 (threonyl-tRNA synthetase 2, mitochondrial)
- LONP1 (lon peptidase 1, mitochondrial)
- TWNK (twinkle mtDNA helicase)
- DPH2 (diphthamide biosynthesis 2)
- IMMT (inner membrane mitochondrial protein)
- PSMD4 (proteasome 26S subunit ubiquitin receptor, non-ATPase 4)
- NFS1 (NFS1 cysteine desulfurase)
- FOXRED1 (FAD dependent oxidoreductase domain containing 1)
- FTSJ3 (FtsJ RNA 2'-O-methyltransferase 3)
- CCT3 (chaperonin containing TCP1 subunit 3)
- NUP85 (nucleoporin 85)
- MSTO1 (misato mitochondrial distribution and morphology regulator 1)
- TMEM177 (transmembrane protein 177)
- ABCF2 (ATP binding cassette subfamily F member 2)
- EXOSC2 (exosome component 2)
- MRPL4 (mitochondrial ribosomal protein L4)
- SARS2 (seryl-tRNA synthetase 2, mitochondrial)
- CS (citrate synthase)
- RNASEH2A (ribonuclease H2 subunit A)
- DDX56 (DEAD-box helicase 56)
- TACO1 (translational activator of cytochrome c oxidase I)
- EIF3B (eukaryotic translation initiation factor 3 subunit B)
- DDX23 (DEAD-box helicase 23)
- SLC5A6 (solute carrier family 5 member 6)
- TRAP1 (TNF receptor associated protein 1)
- MDH2 (malate dehydrogenase 2)
- MYBBP1A (MYB binding protein 1a)
